Organism: Rattus norvegicus
Source: Rat Genome Database disease ontology annotations
Evidence codes: ISO sequence orthology

Genes annotated directly (3):
- Bub1b (BUB1 mitotic checkpoint serine/threonine kinase B): ISO from CTD PMID:15475955; ISO from ClinVar PMID:17576681
- Cep57 (centrosomal protein 57): ISO from ClinVar; ISO from CTD PMID:21552266
- Trip13 (thyroid hormone receptor interactor 13): ISO from CTD PMID:28553959

Further genes annotated to more specific terms (4):
Cenatac, Mad1l1, Slf2, Smc5

Disease: mosaic variegated aneuploidy syndrome
A syndrome that is characterized by cell mosaicism where at least one-quarter of cells have an abnormal number of chromosomes.
Identifier: DOID:0080688
Synonyms: mosaic variegated aneuplody microcephaly syndrome; mosaic variegated aneuploidy syndromes; Warburton-Anyane-Yeboa Syndrome
Parent terms: is a chromosomal disease; is a intellectual disability; is a microcephaly; is a syndrome
Child terms with annotated genes: mosaic variegated aneuploidy syndrome 4 (1); mosaic variegated aneuploidy syndrome 7 with inflammation and tumor predisposition (1); mosaic variegated aneuploidy syndrome 1 (2); mosaic variegated aneuploidy syndrome 2 (1); mosaic variegated aneuploidy syndrome 3 (1); Atelis syndrome 2 (1); Atelis syndrome 1 (1)
